Organism: Homo sapiens
Source: Harmonizome dataset DisGeNET Gene-Disease Associations
Set type: disease
Association: gene-disease associations curated from genetic association studies
Measurement: genetic association by data aggregation from genome-wide association and other genetic association studies

Genes (424):
ABCB1 ABCB6 ABCC3 ACACA ACAD8 ACAN ACP3 ACP5 ACRBP ADA ADCY7 ADGRL2 ADRB2 AFF3 AKAP19 ALOX12 AMH ANGPTL5 ANKRD30A ANKRD55 ANKRD9 ANXA11 AOPEP APOBEC3A AQP9
AR AREG ARR3 ASAP1 ATG16L1 ATIC ATM ATN1 ATXN2 ATXN2L AVL9 B4GALT5 BCL2 BEND2 BGLAP BLTP3B BMP4 BMS1 BRD2 BTG1 BTG3 C1orf141 C2 C4A C4BPA
C5 C8B C9orf72 CACNA1I CALCR CALD1 CAMSAP1 CARD14 CARD8 CARD9 CASR CAT CCL19 CCL2 CCL20 CCL21 CCL27 CCL3 CCL5 CCN6 CCR4 CCR5 CCR7 CD14 CD226
CD247 CD274 CD28 CD83 CD8B CDK6 CHIT1 CIITA CLEC16A CLU CMTM2 CNR2 COMP CRB1 CREM CRP CRYGD CSF2 CSF3 CSMD1 CTLA4 CTNNB1 CTTN CTTNBP2 CXADR
CXCL1 CXCL10 CXCL11 CXCL16 CXCL6 CXCL8 CXCR2 CXCR3 CXCR4 CXCR6 DAG1 DAPK1 DCLRE1C DDIT3 DEK DGKZ DHCR7 DPP4 DUSP1 DUSP2 DUSP4 DYSF EBPL EGF EGR1
ELF2 ELK3 ENTPD1 ERAL1 ERAP1 ERAP2 ESR1 ETNK1 ETV6 FAM177A1 FAM20A FAS FAXDC2 FBN1 FCGR1A FCHSD2 FCN2 FCRL3 FLNB FNBP1 FOS FOSB FOSL2 FOXP1 FOXP3
FUT2 GADD45A GAS6 GATA3 GEM GH1 GHR GMPR GNG11 GP1BB GPR35 GSTM1 GSTP1 GSTT1 GZMB H2AC8 H2BC8 HBEGF HDAC9 HERPUD2 HFE HIF1A HLA-A HLA-B HLA-C
HLA-DPA1 HLA-DPB1 HLA-DQA1 HLA-DQB1 HLA-DRB1 HLA-DRB3 HLA-DRB5 HLA-G HMGB1 HMOX1 HNF4A HSPA14 HSPA6 HSPD1 HYAL1 ICAM1 IFNA1 IFNA13 IFNG IGF1 IGF1R IL10 IL13 IL17A IL18
IL1A IL1B IL1RN IL2 IL21 IL23A IL23R IL2RA IL2RB IL32 IL33 IL37 IL4 IL4R IL6 IL6R IL6ST IL7R INS-IGF2 IRAK1 IRF1 IRF5 ISG20 ITGA2B ITGB5
ITPA JMJD1C JUN KAT6B KCNJ15 KIF5A KIR2DL1 KIR2DL2 KIR2DL3 KIR2DS1 KIR2DS2 KIR2DS4 KIR3DL1 KIR3DL2 KIR3DS1 KLF4 KRAS KSR1 LACC1 LBP LEP LIG4 LILRA5 LPP LRBA
LRRK2 LTA LURAP1L LYZ MAD1L1 MAFF MAML2 MAP2 MAPK1 MBL2 MECP2 MEFV MEX3C MIF MME MMP1 MMP2 MMP3 MMP8 MMP9 MS4A4A MSN MTHFR MTSS1 MTX1
MYZAP NAA25 NAMPT NCAM1 NCR2 NDEL1 NFKBIA NGF NKD1 NLRP1 NLRP3 NOS3 NR1I3 NR4A2 NR4A3 NRBF2 NRG1 NT5C1A NT5E NXF1 OLR1 OSM PACSIN2 PADI4 PCYT1B
PDCD1 PER1 PGM5 PLAUR PLK2 PLOD2 POSTN PRDX2 PRF1 PRKAR1A PRKCQ PRNP PRORP PROS1 PSMA3 PSMA6 PSMB9 PSMC6 PSTPIP1 PTPN2 PTPN22 PTPRC PTX3 PYDC1 R3HDM2
RAB27A RASGEF1B RBM45 RBM47 RBP3 REEP3 RERE RHOBTB1 RNF103 RSBN1 S100A1 S100A12 S100A8 S100A9 S100B SAA1 SAG SEC14L2 SELE SELP SERPINA2 SH2B3 SH2D2A SH3BGRL2 SIAE
SIK1 SIPA1L1 SLC11A1 SLC19A1 SLC22A16 SLC26A2 SLC2A3 SMAD3 SNAI1 SPG7 SPP1 STAB1 STAT1 STAT3 STAT4 STIM1 STXBP2 SUMO4 SUOX TAP1 TAP2 TCF7L2 TFDP1 TFPI TGFB1
TGM2 THBS1 TIMMDC1 TIMP1 TIMP2 TLR10 TLR2 TLR3 TLR4 TLR7 TNF TNFAIP3 TNFAIP6 TNFAIP8 TNFRSF10C TNFRSF11A TNFRSF11B TNFRSF1A TNFRSF1B TNFSF11 TNFSF15 TNIK TP53 TRAF1 TREM1
TREML1 TRIM13 TSBP1 TTLL5 TTN TUBB2A TWIST1 TYK2 UBE2E1 UBE3C UNC13D USO1 VCAM1 VDR VEGFA VIL1 VIM VTCN1 WASF3 WWOX ZFAND3 ZFC3H1 ZMIZ1 ZNF395

Set: Juvenile Arthritis
disease cluster belonging to disease group immune (Genetic Association Database)
Link: https://www.disgenet.org/browser/0/1/0/C3495559
